semicircular canal morphogenesis
Bos taurus, Gene Ontology annotations

The process in which the anatomical structures of the semicircular canals are generated and organized.

Identifier: GO:0048752
Synonyms: embryonic semicircular canal morphogenesis
Parent terms: is a tube morphogenesis; is a embryonic morphogenesis; part of inner ear morphogenesis; part of semicircular canal development
Child terms with annotated genes: semicircular canal formation (1)
Aspect: biological process
Evidence codes: IBA biological aspect of ancestor

Genes annotated directly (1):
- SPARC (secreted protein acidic and cysteine rich): involved in, IBA

Further genes annotated to more specific terms (1):
- HOXA1 (homeobox A1)
